Gene set: Dengue virus 1 anchored capsid protein C (gene: flavivirus polyprotein)
Species: Homo sapiens
Database: Enrichr library Virus-Host PPI P-HIPSTer 2020
Set type: human proteins that interact, or are predicted to interact, with a virus or viral protein
Resource: http://phipster.org/

Genes (22):
- APP (amyloid beta precursor protein)
- ATM (ATM serine/threonine kinase)
- B2M (beta-2-microglobulin)
- BAG3 (BAG cochaperone 3)
- CDK2 (cyclin dependent kinase 2)
- CSNK2A1 (casein kinase 2 alpha 1)
- CUL1 (cullin 1)
- EP300 (EP300 lysine acetyltransferase)
- GSK3B (glycogen synthase kinase 3 beta)
- MSN (moesin)
- PIK3R1 (phosphoinositide-3-kinase regulatory subunit 1)
- PSMD1 (proteasome 26S subunit, non-ATPase 1)
- SFN (stratifin)
- SNX6 (sorting nexin 6)
- STAT3 (signal transducer and activator of transcription 3)
- VARS1 (valyl-tRNA synthetase 1)
- YWHAB (tyrosine 3-monooxygenase/tryptophan 5-monooxygenase activation protein beta)
- YWHAE (tyrosine 3-monooxygenase/tryptophan 5-monooxygenase activation protein epsilon)
- YWHAG (tyrosine 3-monooxygenase/tryptophan 5-monooxygenase activation protein gamma)
- YWHAH (tyrosine 3-monooxygenase/tryptophan 5-monooxygenase activation protein eta)
- YWHAQ (tyrosine 3-monooxygenase/tryptophan 5-monooxygenase activation protein theta)
- YWHAZ (tyrosine 3-monooxygenase/tryptophan 5-monooxygenase activation protein zeta)
